Organism: Danio rerio
Source: Alliance of Genome Resources curated wild-type expression
Aspect: zebrafish anatomy
Further genes annotated only to more specific terms: 2301

Genes expressed here (16):
- nr1d4b (nuclear receptor subfamily 1, group D, member 4b): (Adult, RT-PCR) PMID:31417608
- hmox1a (heme oxygenase 1a): (Adult, RT-PCR) PMID:31417608
- dhrs4 (dehydrogenase/reductase 4): (Adult, RT-PCR) PMID:31417608
- id2a (inhibitor of DNA binding 2a): (Larval:Protruding-mouth, RNA in situ) PMID:26845333
- cdkn1a (cyclin dependent kinase inhibitor 1A): (Adult, RT-PCR) PMID:31417608
- mhc1uba (major histocompatibility complex class I UBA): (Adult, RT-PCR) PMID:31417608
- cry3b (cryptochrome circadian regulator 3b): (Adult, RT-PCR) PMID:31417608
- chrm2a (cholinergic receptor, muscarinic 2a): (Adult, RT-PCR) PMID:31417608
- unc119a2 (unc-119 lipid binding chaperone a2): (Adult, RT-PCR) PMID:31417608
- glula (glutamate-ammonia ligase (glutamine synthase) a): (Adult, RT-PCR) PMID:31417608
- pth2 (parathyroid hormone 2): (Larval:Day 5, RNA in situ)
- rp2 (RP2 activator of ARL3 GTPase): (Larval:Protruding-mouth, RNA in situ)
- wwtr1 (WW domain containing transcription regulator 1): (Larval:Days 7-13, immunohistochemistry) PMID:32439761
- hspa5 (heat shock protein family A (Hsp70) member 5): (Larval:Day 5, RNA in situ)
- cenpx (centromere protein X): (Adult, RT-PCR) PMID:31417608
- uqcrc1 (ubiquinol-cytochrome c reductase core protein 1): (Larval:Protruding-mouth, RNA in situ)

Structure: liver and biliary system
System responsible for the production and movement of bile.
Identifier: ZFA:0000036
Parent terms: is a anatomical system
Child terms with annotated genes: liver (2299); liver primordium (32); gall bladder (52); hepatic duct (10); cystic duct (1)
